# mitochondrial DNA depletion syndrome 5

Organism: Caenorhabditis elegans
Source: Alliance of Genome Resources disease annotations
Evidence codes: IEA electronic annotation

A mitochondrial DNA depletion syndrome that is characterized by infantile onset of hypotonia, progressive neurologic deterioration, a hyperkinetic-dystonic movement disorder, external ophthalmoplegia, deafness, and variable renal tubular dysfunction, and has material basis in autosomal recessive inheritance of homozygous or compound heterozygous mutation in the beta subunit of the succinate-CoA ligase gene on chromosome 13q14.

Associated genes (1):
- suca-1 (Succinate--CoA ligase): implicated via orthology, IEA based on SUCLA2 (Hsa), Sucla2 (Mmu)

Identifier: DOID:0080124
Synonyms: mitochondrial DNA depletion syndrome 5 (encephalomyopathic with or without methylmalonic aciduria); MITOCHONDRIAL DNA DEPLETION SYNDROME, ENCEPHALOMYOPATHIC FORM WITH METHYLMALONIC ACIDURIA; mitochondrial DNA depletion syndrome, encephalomyopathic form, with methylmalonic aciduria, autosomal recessive; mitochondrial DNA depletion syndrome, encephalomyopathic form, with or without methylmalonic aciduria, autosomal recessive, SUCLA2-related; MTDPS5; SUCLA2-RELATED CONDITION
Parent terms: is a autosomal recessive disease; is a mitochondrial DNA depletion syndrome; is a mitochondrial encephalomyopathy; is a amino acid metabolic disorder
